cell migration involved in gastrulation
Macaca mulatta, Gene Ontology annotations

The migration of individual cells within the blastocyst to help establish the multi-layered body plan of the organism (gastrulation). For example, the migration of cells from the surface to the interior of the embryo (ingression).

Identifier: GO:0042074
Parent terms: is a ameboidal-type cell migration; part of gastrulation
Child terms with annotated genes: ingression involved in gastrulation with mouth forming second (1)
Aspect: biological process
Evidence codes: IEA electronic annotation

Genes annotated directly (1):
- MEGF8 (multiple EGF like domains 8): involved in, IEA

Further genes annotated to more specific terms (1):
CRB2
